Cell type: Fibroblast, Periodontium
Species: Homo sapiens
Database: CellMarker 2.0
Cell Ontology: CL:0000057
Papers: Single-cell RNA landscape of the osteoimmunology microenvironment in periodontitis. Theranostics 2022 (PMID 35154475)
Tissue: Periodontium
Condition: normal

Marker genes (2):
- COL1A1 (collagen type I alpha 1 chain): experiment (PMID 35154475)
- DCN (decorin): experiment (PMID 35154475)
